Organism: Homo sapiens
Source: ChEA3, ENCODE ChIP-seq library
Content: genes bound by the factor in one ENCODE ChIP-seq experiment

Putative targets (1369):
AAAS, AAGAB, AARS2, ABCA11P, ABCA17P, ABCB9, ABHD13, ABHD8, ABT1, ABTB2, ABTB3, ACAA1, ACAD11, ACAD9, ACADS, ACADSB, ACAP2, ACAT1, ACER2, ACLY, ACO1, ACOT8, ACP1, ACP2, ACTL6A,
ACTL6B, ACTR2, ACYP1, ADAM10, ADAT2, ADCK1, ADHFE1, ADNP2, ADPGK, ADPRS, AFAP1, AFG2A, AFG2B, AKAP8L, AKIRIN2, ALAD, ALCAM, ALDH18A1, ALDH2, ALDH4A1, ALDOC, ALG1, ALG5, ALKBH3, ALS2,
AMN1, AMZ2, ANAPC16, ANAPC2, ANGEL2, ANKRD26, ANKRD27, ANO8, AP1AR, AP1B1, AP3B1, AP3M1, APEX1, APH1A, APIP, APLP2, AQR, ARF3, ARFIP2, ARHGEF18, ARL3, ARL6IP1, ARMC6, ARNT, ARSI,
ASH2L, ASPH, ATF2, ATG13, ATG14, ATG16L1, ATG16L2, ATG2A, ATG7, ATL3, ATP5F1E, ATP5MF, ATP5MF-PTCD1, ATP5PD, ATP6V0D1, ATP6V0E1, ATP6V1C1, ATP6V1D, ATP6V1E1, ATP6V1G1, ATP6V1H, ATP8B5P, B4GALT7, B9D2, BABAM1,
BCAT2, BCKDHB, BDNF-AS, BET1L, BIRC5, BIRC6, BLCAP, BLM, BLOC1S1, BLOC1S5, BLOC1S5-TXNDC5, BLVRB, BMS1P4, BNIP3L, BOP1, BRF2, BRMS1, BSDC1, BTF3L4, BUB1, BYSL, C2CD5, CAB39, CADM1, CALCOCO2,
CALM1, CALM2, CAPRIN1, CARS2, CASP2, CASP8AP2, CASTOR1, CASZ1, CATSPERG, CBX1, CC2D1A, CCAR2, CCDC121, CCDC142, CCDC150, CCDC159, CCDC167, CCDC28A, CCDC47, CCDC8, CCDC82, CCDC85B, CCDC85C, CCDC88A, CCNA2,
CCNH, CCNK, CCT4, CCT8, CD40, CD55, CDADC1, CDC16, CDC23, CDC26, CDC27, CDC37, CDC73, CDH10, CDK4, CDK5, CDK5RAP1, CDK5RAP3, CDKN2AIP, CDKN3, CENPH, CENPL, CENPO, CENPP, CENPW,
CEP152, CEP290, CGGBP1, CHAF1B, CHCHD4, CHD2, CHMP1B, CHMP5, CILP2, CIP2A, CIPC, CISD1, CLCN7, CLDN6, CLEC16A, CLYBL, CMC1, CNBP, CNOT4, CNOT7, CNP, COA3, COA4, COASY, COIL,
COMMD2, COMMD4, COMMD8, COMMD9, COPG2, COPS4, COPS7A, COQ4, COQ6, COQ8B, COX16, COX5A, COX6B1, COX7C, COX8A, COXFA4, CPAP, CPSF1, CPVL, CRB3, CRBN, CREB1, CREB3L2, CRK, CROT,
CSRNP2, CSRP2, CSTF3, CTDSP2, CTNNB1, CTNS, CTTNBP2NL, CUEDC2, CWC25, CXXC4, CYB561D1, CYB5A, CYB5R1, CYB5R5, CYRIB, CYTH2, DBI, DBT, DCAF10, DCAF11, DCAF16, DCK, DCP2, DCTN5, DDA1,
DDB1, DDB2, DDIT3, DDOST, DDX39A, DDX46, DDX51, DDX6, DEPDC7, DFFA, DGAT1, DGCR6L, DGKE, DGUOK, DHDH, DHODH, DHRS13, DHX33, DHX34, DHX36, DHX40, DIMT1, DKKL1, DMAC2L, DMAP1,
DNA2, DNAJB5, DNAJB9, DNAJC1, DNAJC16, DNAJC18, DNAJC28, DNAJC30, DNAJC8, DNLZ, DNMT3A, DPH1, DPH6, DPH7, DPP3, DPP8, DPP9, DRAP1, DSTYK, DTD1, DTL, DTWD1, DUSP10, DVL2, DYNC2I2,
DYNLL1, DYNLT1, DYNLT2, DZANK1, E2F6, E2F8, EAPP, EBPL, ECE2, EDC4, EED, EEF1B2, EEF1E1, EEF2, EFCAB11, EFCAB6, EFCAB7, EFNA4, EGLN3, EHD1, EIF1B, EIF1B-AS1, EIF2B1, EIF2B3, EIF2D,
EIF3E, EIF3M, EIF4A3, EIF4E2, EIF4EBP2, EIF4G1, EIF4G2, ELAC2, ELL2, ELMO2, ELOVL6, EMC1, EMC9, EMG1, ENO1-AS1, ENPP5, ENY2, EPB41L5, EPHA4, EPRS1, ERCC5, ERI1, ERICH1, ERICH6, ERLIN1,
ESF1, ETF1, ETFDH, EXD2, EXD3, EXOSC4, EZR, F11R, FAF1, FAHD1, FAM135A, FAM162A, FAM234A, FARP2, FBF1, FBXL13, FBXL3, FBXL9P, FBXO21, FBXW9, FGD6, FGF14-IT1, FGFR1, FHOD1, FIBP,
FIZ1, FKBP14, FNIP1, FOSL1, FOXRED1, FPGS, FRA10AC1, FREM2, FSCN1, FSTL5, FUCA1, FUZ, GAA, GADD45B, GALM, GANAB, GAS2L3, GATAD1, GATB, GATC, GCA, GCAT, GCC1, GCLC, GDI2,
GEM, GEMIN5, GEMIN8P4, GFOD2, GGN, GHITM, GIGYF2, GINS2, GINS4, GLIPR1L2, GLYCTK, GM2A, GNPTG, GNS, GOLGA1, GOLM2, GOLPH3L, GOPC, GPBP1, GPR108, GPRASP3, GPRIN2, GPX1, GRN, GRPEL2,
GSS, GSTCD, GTF2A2, GTF2B, GTF2F2, GTF2H1, GTF2H3, GTF3C3, GTF3C4, GTF3C5, H1-10, H1-10-AS1, H2AC11, H2AJ, H2AX, H2BC10, H3C2, HACL1, HADHA, HADHB, HAGH, HAP1, HARBI1, HASPIN, HAT1,
HAUS1, HCFC2, HDAC1, HDAC3, HELB, HIF1AN, HIP1, HMG20A, HMGXB3, HNRNPA1L2, HPS1, HPS3, HS1BP3, HSDL1, HSP90AA1, HSP90B1, HSPA2, HSPBAP1, HTR7P1, HTT-AS, HUS1, HYCC1, IARS2, IBA57, ID2,
IER3, IER3IP1, IER5L, IFNGR1, IFRD2, IFT38, IGHMBP2, IGSF8, IKZF3, IKZF5, IL10RA, IL6ST, IMMP2L, IMP3, IMPDH2, INCA1, INTS12, INTS5, IPO13, IPO4, IPPK, IQCH, IRAG1-AS1, IRAK2, IRF3,
IRF6, IRX2, ITPR1, IZUMO1, JAKMIP2, JMJD1C, JMJD4, JPT1, JPT2, JUP, KANSL2, KANSL3, KARS1, KAT7, KBTBD6, KCTD11, KCTD13, KCTD19, KCTD21, KCTD5, KDELR1, KDELR2, KDM5B, KIAA0586, KIAA0825,
KIAA1143, KIAA1328, KIDINS220, KIF15, KIF2C, KLC3, KLC4, KLHDC3, KLHDC4, KLHL12, KLHL20, KLHL7, KLRG2, KRI1, KRTCAP3, L1TD1, L3MBTL2, LACTB2, LAMTOR1, LAMTOR2, LAP3, LARP4, LATS2, LEPROT, LETM1,
LHFPL5, LIG4, LIN37, LIN7C, LINC00235, LMBR1L, LMTK2, LRATD2, LRCH3, LRCH4, LRRC14, LRRC27, LRRC36, LRRC40, LRSAM1, LSM4, LUC7L3, LUZP1, MAP1LC3B, MAP3K13, MAP3K6, MAP3K7, MAPK15, MAPKBP1, MARCHF6,
MARCHF8, MARCKSL1, MARS1, MBD2, MBD4, MCAT, MCM2, MCM6, MCOLN1, MCU, MDH2, MDM2, MDN1, ME2, MEAK7, MECR, MED1, MED16, MED18, MED23, MED28, MED30, MED8, MEF2B, MESD,
METAP1D, METTL22, MFSD1, MIB2, MICU1, MIER2, MIR1538, MIR210HG, MIR302A, MIR3178, MIR320A, MIR3652, MIR3917, MIR3928, MIR4442, MIR4453HG, MIR4521, MIR484, MIR632, MIX23, MKNK1, MLF2, MMAB, MMS22L, MMUT,
MNAT1, MND1, MPC1, MPV17, MPZL1, MRPL21, MRPL28, MRPL37, MRPL39, MRPL4, MRPL44, MRPL45, MRPL55, MRPL9, MRPS11, MRPS12, MRPS2, MRPS24, MRPS27, MRPS31, MRTO4, MSH2, MSH6, MSRB1, MTAP,
MTCH1, MTF2, MTHFSD, MTIF2, MTRF1, MTX1, MXD3, MYL12A, MYL6B, NAA40, NADK2, NAF1, NAPA, NAT9, NCAM1, NCAPG, NCAPH2, NCDN, NCKAP5L, NCKIPSD, NCOA3, NDE1, NDOR1, NDST2, NDUFA12,
NDUFA5, NDUFA7, NDUFAF1, NDUFAF4, NDUFB3, NDUFS1, NDUFV1, NDUFV2, NDUFV3, NEIL2, NELFB, NEMP1, NEU1, NEURL2, NF2, NFAT5, NFYB, NHP2, NID1, NIT1, NME1, NME1-NME2, NME6, NOAZFP, NOC2L,
NOC4L, NOL6, NOL9, NOP53, NOP58, NPLOC4, NPM1, NR2C2AP, NRBF2, NRDC, NSL1, NSMF, NSUN7, NT5DC3, NTAQ1, NTHL1, NUAK2, NUDC, NUDCD3, NUDT16, NUDT16L2P, NUDT6, NUF2, NUP107, NUP133,
NUP188, NUP62, NUP85, NUP98, NXF1, NXT1, OAT, OCEL1, ODF2, OGG1, OIP5-AS1, ORC2, OSBP, OSBPL1A, OSBPL8, OSGEP, OTUB2, OTUD3, OTUD7B, OTULINL, OXNAD1, P3H1, PA2G4, PADI2, PAF1,
PAK4, PALB2, PARK7, PARL, PBXIP1, PCM1, PCYT1A, PDCD10, PDIA4, PDIA6, PDLIM7, PDP2, PDRG1, PDS5A, PDSS2, PEMT, PEX1, PEX11G, PEX3, PFDN2, PFKFB2, PGBD2, PGD, PHC3, PHETA1,
PHYKPL, PI4KB, PIDD1, PIGM, PIGN, PIGU, PIH1D2, PIN4, PIP4K2B, PIP4K2C, PIP5KL1, PITPNB, PLA2G15, PLBD2, PLEKHA8, PLIN3, PLK2, PLPBP, PLPPR2, PMEL, PML, PMM2, PMPCB, PMS2, PNKP,
PNRC1, POC5, POFUT3, POLD1, POLE, POLE3, POLQ, POLR1D, POLR1F, POLR2D, POLR2M, POLR3A, POLR3C, POLR3D, POLR3K, POR, PPCDC, PPFIBP1, PPIH, PPIL4, PPOX, PPP1CA, PPP1CC, PPP1R14A, PPP1R35,
PPP2CA, PPP6C, PPWD1, PRCC, PRDX2, PREB, PRIM1, PRKAB2, PRMT2, PRMT3, PRMT7, PRPF4, PRPF6, PRR14L, PRRC2C, PSAP, PSMC3, PSMD12, PSMD3, PSMD6, PTGR2, PTRH1, PTRH2, PTTG1, PUF60,
PUM3, PUS1, PYROXD1, QTRT1, RAB11B, RAB21, RAB28, RAB35, RAB40B, RAB5B, RABGAP1, RABL2B, RAD23A, RAD51AP1, RAD51AP2, RAD9B, RAF1, RAX, RBFA, RBM25, RBM27, RBM34, RBM39, RBM4, RBSN,
RCC1, RCE1, RCHY1, RCL1, RDH11, RECQL, RECQL4, REEP4, REL, RELL2, REPS1, REV1, RFC1, RFC2, RFESD, RFT1, RMRP, RNASEK, RNF114, RNF130, RNF141, RNF167, RNF185, RNF216, RNF216P1,
RNF25, RNF32, RNF41, RNF7, RNFT2, RNU11, RNU12, RPIA, RPL10A, RPL12, RPL13, RPL21, RPL21P28, RPL23AP7, RPL24, RPL26, RPL27, RPL29, RPL31, RPL32, RPL35A, RPL37, RPL37A, RPL38, RPL7A,
RPL8, RPL9, RPLP0, RPLP1, RPN1, RPP14, RPS10, RPS10-NUDT3, RPS15, RPS15A, RPS16, RPS19, RPS19BP1, RPS23, RPS24, RPS25, RPS27, RPS3A, RPS7, RPS9, RPSA, RRP1, RRP15, RSBN1, RSL1D1,
RSPO2, RSRC2, RTBDN, RTKN2, RTN4, RUNDC3A, RUSC1, S100A13, SAC3D1, SACK1D, SAFB, SAFB2, SAR1A, SAR1B, SARAF, SARNP, SARS1, SASH1, SBDSP1, SBNO2, SCAF11, SCAF8, SCAMP3, SCNM1, SCYL1,
SDHAP1, SEC13, SEC14L1, SEC22A, SEC23A, SECISBP2L, SELENOM, SELENOT, SEMA6A, SEPTIN10, SEPTIN11, SEPTIN7P2, SEPTIN9, SERAC1, SERINC3, SERINC5, SETDB1, SETX, SF1, SF3A3, SF3B1, SF3B2, SF3B3, SF3B5, SFPQ,
SGO1, SH2D3A, SH3GLB1, SHARPIN, SIPA1, SIRT2, SIRT6, SKIC3, SKP1, SLC12A4, SLC19A2, SLC25A16, SLC25A32, SLC25A39, SLC25A44, SLC25A51, SLC29A1, SLC2A1, SLC31A1, SLC35A3, SLC35A5, SLC36A1, SLC37A4, SLC38A6, SLC38A7,
SLC50A1, SLC7A6OS, SLC8B1, SLF1, SMARCAL1, SMARCD2, SMG5, SMG6, SMG8, SMIM11, SMNDC1, SMPD3, SMU1, SNAR-G2, SNHG1, SNHG20, SNHG3, SNHG6, SNRNP27, SNRNP48, SNRPA1, SNRPB, SNRPF, SNTB2, SNX1,
SNX11, SNX13, SNX3, SNX5, SNX8, SOAT1, SP2, SPCS1, SPECC1L, SPG11, SPG21, SPHK2, SPINT2, SPOP, SPRYD3, SPTLC1, SPTLC2, SPTY2D1, SRBD1, SRFBP1, SRP19, SRPRA, SRSF11, SRSF3, SRSF4,
SRSF9, SSBP2, SSNA1, SSR1, SSR3, ST20, STAM, STAMBP, STARD5, STAT1, STAT2, STEAP2, STK11IP, STK38L, STMN1, STRIP2, STUB1, STX18, STX18-AS1, STX7, STXBP2, STXBP3, STXBP5L, STYXL1, SUB1,
SUCLA2, SUCLG1, SUGP2, SUPT5H, SURF6, SUSD3, SWI5, SYAP1, SYCE2, SYCE3, SYDE2, SYNCRIP, SYNRG, SYS1, SYS1-DBNDD2, SZT2, TAB1, TACO1, TADA3, TAF1B, TAF8, TAOK3, TATDN3, TAX1BP3, TBC1D13,
TBC1D2, TBC1D23, TBCA, TBP, TCEA1, TCF12, TCOF1, TCP11L1, TDP1, TDP2, TEFM, TELO2, TESMIN, TGOLN2, THAP1, THAP5, THAP6, THSD1P1, THUMPD1, TIA1, TIGD7, TIMM10B, TIPIN, TK1, TKFC,
TLCD5, TM7SF2, TM7SF3, TMEM101, TMEM106B, TMEM115, TMEM120A, TMEM126B, TMEM134, TMEM14C, TMEM177, TMEM203, TMEM222, TMEM41A, TMEM41B, TMEM43, TMEM53, TMEM69, TMEM87B, TMEM8B, TMTC3, TNFAIP1, TNFRSF21, TOMM20, TOMM70,
TOR1A, TOR1B, TOR2A, TP53TG1, TPCN2, TPH2, TPST2, TPT1, TRAM1, TRAPPC12, TRAPPC2L, TRAPPC3, TRAPPC5, TRAPPC6B, TRAPPC8, TRIAP1, TRIM41, TRIM59, TRIM62, TRIOBP, TRIP4, TRIP6, TRMT1, TRMT2A, TRNAU1AP,
TRPC4AP, TRUB2, TSC22D4, TSLIG3C, TSN, TTC27, TTC33, TTC4, TTI1, TTLL4, TUBA1C, TUBA4A, TUBGCP2, TUBGCP3, TUFM, TUT1, TUT7, U2AF1, UBB, UBE2B, UBE2D2, UBE2H, UBE2T, UBE3D, UBXN4,
UBXN7, UEVLD, UGGT1, UMPS, UPF2, UQCRC1, USE1, USP2, USP20, USP3, USP30, USP33, USP36, USPL1, UTP20, VAC14, VAMP1, VAMP3, VASN, VCF1, VCPKMT, VGF, VIRMA, VMA12, VMP1,
VPS11, VPS25, VPS28, VPS35, VPS37A, VPS4B, VTI1B, WARS1, WASHC2A, WASHC2C, WASHC2EP, WBP4, WDFY1, WDR11, WDR24, WDR31, WDR36, WDR53, WDR59, WDR81, WDR89, WDR90, WDTC1, WRAP73, XAB2,
XPC, XRCC3, XRCC5, XTBD1, YBEY, YDJC, YIPF2, YIPF3, YIPF5, YJU2, YTHDC1, YTHDF2, YWHAQ, ZBED11, ZBTB40, ZBTB43, ZC2HC1A, ZC3H10, ZC3H13, ZC3HC1, ZCCHC9, ZDHHC16, ZFAND1, ZFAND6, ZFPL1,
ZFYVE26, ZMYM1, ZMYM2, ZNF101, ZNF14, ZNF141, ZNF184, ZNF195, ZNF20, ZNF207, ZNF251, ZNF276, ZNF277, ZNF282, ZNF292, ZNF3, ZNF300, ZNF322, ZNF331, ZNF384, ZNF391, ZNF408, ZNF433, ZNF44, ZNF440,
ZNF441, ZNF443, ZNF461, ZNF48, ZNF490, ZNF563, ZNF564, ZNF575, ZNF576, ZNF581, ZNF582, ZNF594, ZNF610, ZNF616, ZNF625, ZNF625-ZNF20, ZNF626, ZNF627, ZNF628, ZNF644, ZNF653, ZNF669, ZNF677, ZNF678, ZNF682,
ZNF695, ZNF696, ZNF709, ZNF75A, ZNF763, ZNF771, ZNF778, ZNF788P, ZNF799, ZNF816, ZNF816-ZNF321P, ZNF841, ZNF844, ZNF876P, ZNF878, ZNF92, ZNHIT2, ZSCAN32, ZSCAN9

Experiment (factor, cell type, genome): SP4 H1HESC HG19
